Organism: Caenorhabditis elegans
Source: WormEnrichr library Coexpression Predicted GO Molecular Function 2018
Set type: genes predicted for the term from their co-expression with genes already linked to it

Genes (91):
cep-1, rga-3, aap-1, fbf-1, pold-1, cas-2, dscc-1, plk-1, rtel-1, sin-3, exo-3, cpb-3, met-2, C17G10.1, msh-5, wago-1, F56D2.2, rpb-3, ego-1, K12D12.5, cku-70, F52C6.3, apc-1, him-6, athp-2,
nmy-2, drp-1, wee-1.3, hop-1, eri-1, cdc-25.1, hira-1, hpr-17, mre-11, snpc-1.2, tbcd-1, pash-1, msh-6, gld-3, puf-6, scc-1, clk-2, com-1, nfx-1, ZK973.1, glh-3, msh-2, glp-1, drh-3, exo-1,
ari-1.4, puf-8, ima-2, dna-2, inx-14, orc-1, spn-4, rcor-1, sep-1, tbp-1, pole-1, such-1, ima-1, polh-1, tdpt-1, smgl-2, xpf-1, pgap-1, inx-22, zyg-9, drsh-1, tim-1, chl-1, tbc-2, npp-10,
polq-1, mes-4, ythc-2, rad-51, ufd-3, klp-19, rrf-3, him-1, cec-10, mut-7, usp-46, zipt-7.1, F55A11.4, atx-3, lex-1, him-3

Set: 3'-5' exonuclease activity (GO:0008408)
